Disease: long COVID
Species: Caenorhabditis elegans
Database: Alliance of Genome Resources disease annotations
Description: A Coronavirus infectious disease that is characterized by long-term persistent and fluctuating symptoms, in individuals with COVID-19, persisting beyond three to four weeks, including the loss of the ability to smell and taste, breathlessness, fatigue, difficulty in breathing, difficulty concentrating, memory loss, confusion, headache, heart palpitations, chest pain, pain with deep breaths, dizziness, and tachycardia.
Identifier: DOID:0080848
Synonyms: chronic COVID-19; LONG COVID-19; PASC; post-acute sequelae of SARS-CoV-2 infection; POST-COVID-19 DISORDER; post-COVID syndrome
Parent terms: is a Coronavirus infectious disease
Evidence codes: IEA electronic annotation

Associated genes (1):
- acn-1 (Inactive angiotensin-converting enzyme-related protein): implicated via orthology, IEA based on ACE2 (Hsa)
